Set: LDB1
Species: Homo sapiens
Database: Harmonizome dataset Pathway Commons Protein-Protein Interactions
Description: LIM domain binding 1.  (NCBI Entrez Gene Database, 8861)
Link: http://www.ncbi.nlm.nih.gov/gene/8861
Set type: interacting protein
Association: protein-protein associations from low-throughput or high-throughput protein-protein interaction data
Measurement: association by data aggregation

Genes (73):
- ACTL6A (actin like 6A)
- ATXN1 (ataxin 1)
- BAZ1B (bromodomain adjacent to zinc finger domain 1B)
- BAZ2A (bromodomain adjacent to zinc finger domain 2A)
- BCL11B (BCL11 transcription factor B)
- BRCA1 (BRCA1 DNA repair associated)
- CBFA2T2 (CBFA2/RUNX1 partner transcriptional co-repressor 2)
- CBFA2T3 (CBFA2/RUNX1 partner transcriptional co-repressor 3)
- CBX1 (chromobox 1)
- CBX3 (chromobox 3)
- CBX8 (chromobox 8)
- CHD3 (chromodomain helicase DNA binding protein 3)
- CHD4 (chromodomain helicase DNA binding protein 4)
- CTDSP1 (CTD small phosphatase 1)
- ESR1 (estrogen receptor 1)
- GATA1 (GATA binding protein 1)
- HDAC1 (histone deacetylase 1)
- HDAC2 (histone deacetylase 2)
- HNF4A (hepatocyte nuclear factor 4 alpha)
- IRAK3 (interleukin 1 receptor associated kinase 3)
- ISL1 (ISL LIM homeobox 1)
- KDM1A (lysine demethylase 1A)
- LHX2 (LIM homeobox 2)
- LHX3 (LIM homeobox 3)
- LMO1 (LIM domain only 1)
- LMO2 (LIM domain only 2)
- LMO3 (LIM domain only 3)
- LMO4 (LIM domain only 4)
- LMX1A (LIM homeobox transcription factor 1 alpha)
- LMX1B (LIM homeobox transcription factor 1 beta)
- LSM7 (LSM7 homolog, U6 small nuclear RNA and mRNA degradation associated)
- LYL1 (LYL1 basic helix-loop-helix family member)
- MBD3 (methyl-CpG binding domain protein 3)
- PBRM1 (polybromo 1)
- POLR1B (RNA polymerase I subunit B)
- PSMA1 (proteasome 20S subunit alpha 1)
- PSMD10 (proteasome 26S subunit, non-ATPase 10)
- RB1 (RB transcriptional corepressor 1)
- RBBP8 (RB binding protein 8, endonuclease)
- RCOR1 (REST corepressor 1)
- RLIM (ring finger protein, LIM domain interacting)
- RNF38 (ring finger protein 38)
- RNF6 (ring finger protein 6)
- RSF1 (remodeling and spacing factor 1)
- RUNX1 (RUNX family transcription factor 1)
- RUNX1T1 (RUNX1 partner transcriptional co-repressor 1)
- RUVBL1 (RuvB like AAA ATPase 1)
- SAP30 (Sin3A associated protein 30)
- SKIL (SKI like proto-oncogene)
- SMAD2 (SMAD family member 2)
- SMAD4 (SMAD family member 4)
- SMARCA2 (SWI/SNF related BAF chromatin remodeling complex subunit ATPase 2)
- SMARCA4 (SWI/SNF related BAF chromatin remodeling complex subunit ATPase 4)
- SMARCA5 (SNF2 related chromatin remodeling ATPase 5)
- SMARCE1 (SWI/SNF related BAF chromatin remodeling complex subunit E1)
- SP1 (Sp1 transcription factor)
- SSBP1 (single stranded DNA binding protein 1)
- SSBP2 (single stranded DNA binding protein 2)
- SSBP3 (single stranded DNA binding protein 3)
- SSBP4 (single stranded DNA binding protein 4)
- SSRP1 (structure specific recognition protein 1)
- SUPT16H (SPT16 homolog, facilitates chromatin remodeling subunit)
- TAL1 (TAL bHLH transcription factor 1, erythroid differentiation factor)
- TCF12 (transcription factor 12)
- TCF3 (transcription factor 3)
- TCF4 (transcription factor 4)
- TDP1 (tyrosyl-DNA phosphodiesterase 1)
- TOLLIP (toll interacting protein)
- TRIM33 (tripartite motif containing 33)
- UBC (ubiquitin C)
- YAF2 (YY1 associated factor 2)
- YEATS4 (YEATS domain containing 4)
- YWHAZ (tyrosine 3-monooxygenase/tryptophan 5-monooxygenase activation protein zeta)
